Organism: Mus musculus
Source: Mouse Genome Informatics, Mammalian Phenotype annotations of single-gene genotypes

Genes whose perturbation gives this phenotype (32):
- Abcg8 (ATP binding cassette subfamily G member 8): Abcg8<tm1b(KOMP)Wtsi>/Abcg8<tm1b(KOMP)Wtsi>
- Arid3a (AT-rich interaction domain 3A): Arid3a<tm1Pwt>/Arid3a<tm1Pwt> PMID:21199920
- Atp11c (ATPase, class VI, type 11C): Atp11c<m1Btlr>/Y PMID:21423172; Atp11c<ambr>/Y PMID:21423173
- Bach2 (BTB and CNC homology, basic leucine zipper transcription factor 2): Bach2<tm1b(EUCOMM)Wtsi>/Bach2<tm1b(EUCOMM)Wtsi>
- Cd22 (CD22 antigen): Cd22<m4Btlr>/Cd22<m4Btlr>
- Cd72 (CD72 antigen): Cd72<tm1Jrp>/Cd72<tm1Jrp> PMID:10549631
- Duoxa2 (dual oxidase maturation factor 2): Duoxa2<tm1b(KOMP)Wtsi>/Duoxa2<tm1b(KOMP)Wtsi>
- Ebf1 (early B cell factor 1): Ebf1<m2Btlr>/Ebf1<m2Btlr>
- Gt(ROSA)26Sor (gene trap ROSA 26, Philippe Soriano): Gt(ROSA)26Sor<tm2(Mirn150)Rsky>/Gt(ROSA)26Sor<tm2(Mirn150)Rsky> PMID:17923094; Gt(ROSA)26Sor<tm2.1(Mirn150)Rsky>/Gt(ROSA)26Sor<tm2.1(Mirn150)Rsky> PMID:17923094
- Jak3 (Janus kinase 3): Jak3<m8Btlr>/Jak3<m8Btlr>
- Map3k14 (mitogen-activated protein kinase kinase kinase 14): Map3k14<tm1.2Gne>/Map3k14<tm1.2Gne> PMID:26116508
- Mir150 (microRNA 150): Mir150<tm1Rsky>/Mir150<tm1Rsky> PMID:17923094
- Nfkb2 (nuclear factor of kappa light polypeptide gene enhancer in B cells 2, p49/p100): Nfkb2<xdr>/Nfkb2<xdr> PMID:12391023
- Nfkbia (nuclear factor of kappa light polypeptide gene enhancer in B cells inhibitor, alpha): Nfkbia<tm1.1Smiy>/Nfkbia<tm1.1Smiy> PMID:21333553
- Nlrp1a (NLR family, pyrin domain containing 1A): Nlrp1a<m1Btlr>/Nlrp1a<m1Btlr>
- Pepd (peptidase D): Pepd<tm1b(KOMP)Wtsi>/Pepd<tm1b(KOMP)Wtsi>
- Pfdn1 (prefoldin 1): Pfdn1<Gt(GTR1.3)1Rul>/Pfdn1<Gt(GTR1.3)1Rul> PMID:18566413
- Pik3cd (phosphatidylinositol-4,5-bisphosphate 3-kinase catalytic subunit delta): Pik3cd<tm1Tnr>/Pik3cd<tm1Tnr> PMID:12235209
- Pik3r1 (phosphoinositide-3-kinase regulatory subunit 1): Pik3r1<M2Btlr>/Pik3r1<+>
- Plcg2 (phospholipase C, gamma 2): Plcg2<Ali5>/Plcg2<+> PMID:15845450
- Pnp (purine-nucleoside phosphorylase): Pnp<m2Btlr>/Pnp<m2Btlr>
- Ptpn6 (protein tyrosine phosphatase, non-receptor type 6): Ptpn6<m3Btlr>/Ptpn6<m3Btlr>; Ptpn6<m3Btlr>/Ptpn6<+>
- Ptprc (protein tyrosine phosphatase receptor type C): Ptprc<m2Btlr>/Ptprc<m2Btlr>; Ptprc<m3Btlr>/Ptprc<m3Btlr>
- Rorc (RAR-related orphan receptor gamma): Rorc<m3Btlr>/Rorc<m3Btlr>
- Siglecg (sialic acid binding Ig-like lectin G): Siglecg<M3Btlr>/Siglecg<M3Btlr>
- Sppl2a (signal peptide peptidase like 2A): Sppl2a<tm1Basc>/Sppl2a<tm1Basc> PMID:23267015
- Stk4 (serine/threonine kinase 4): Stk4<m2Btlr>/Stk4<m2Btlr>
- Tg (thyroglobulin): Tg<m4Btlr>/Tg<m4Btlr>
- Tmem127 (transmembrane protein 127): Tmem127<tm1(KOMP)Wtsi>/Tmem127<tm1(KOMP)Wtsi>
- Tnfrsf13c (tumor necrosis factor receptor superfamily, member 13c): Tnfrsf13c<tm1Msc>/Tnfrsf13c<tm1Msc> PMID:15294946; Tnfrsf13c<tm1Mass>/Tnfrsf13c<tm1Mass> PMID:15294936
- Tnip1 (TNFAIP3 interacting protein 1): Tnip1<m1Btlr>/Tnip1<m1Btlr>
- Xrcc5 (X-ray repair complementing 5): Xrcc5<m1Btlr>/Xrcc5<m1Btlr>

Further genes annotated to more specific terms (3):
Fnip1 m1Nish Pax5

Phenotype: decreased B-2 B cell number
reduced number of conventional B cells subject to antigenic stimulation and dependent on T cell help and with a distinct surface marker expression pattern from B-1 B cells
Identifier: MP:0008207
Synonyms: decreased number of B-2 cells; reduced B-2 cell number
Parent terms: is a abnormal B-2 B cell morphology; is a decreased mature B cell number
Child terms with annotated genes: absent B-2 B cells (3)
